# collagen-activated signaling pathway

Organism: Macaca mulatta
Source: Gene Ontology annotations
Aspect: biological process
Evidence codes: IEA electronic annotation

The series of molecular signals initiated by collagen binding to a cell surface receptor, and ending with the regulation of a downstream cellular process, e.g. transcription.

Genes annotated directly: involved in, IEA (4):
- ITGA2 (integrin subunit alpha 2)
- ITGA11 (integrin subunit alpha 11)
- A0A1D5QT62
- JAK2 (Janus kinase 2)

Further genes annotated to more specific terms (6):
- COL4A2 (collagen type IV alpha 2 chain)
- COL4A6 (collagen type IV alpha 6 chain)
- DDR1 (discoidin domain receptor tyrosine kinase 1)
- DDR2 (discoidin domain receptor tyrosine kinase 2)
- GP6 (glycoprotein VI platelet)
- UBASH3B (ubiquitin associated and SH3 domain containing B)

Identifier: GO:0038065
Synonyms: collagen-activated signalling pathway
Parent terms: is a cell surface receptor signaling pathway
Child terms with annotated genes: collagen-activated tyrosine kinase receptor signaling pathway (6)
